Organism: Mus musculus (genes given as human orthologs)
Source: Harmonizome dataset MPO Gene-Phenotype Associations
Set type: phenotype
Association: gene-phenotype associations from phenotyping studies of knockout mice
Measurement: association by various assays depending on phenotype

Genes (13):
UROS, EXOC6, HMBS, KCNA1, KIT, ABCG2, ANK1, FECH, KITLG, SPTB, SLC11A2, HEPH, SPTA1

Set: abnormal porphyrin level
aberrant concentration of porphyrins or protoporphyrins (Mammalian Phenotype Ontology, MP_0011989)
Link: http://www.informatics.jax.org/searches/Phat.cgi?id=MP:0011989
